# monoacylglycerol catabolic process (GO:0052651)

Organism: Mus musculus
Source: miEAA, GO Annotations indirect mature

microRNAs (10):
- mmu-miR-3067-5p
- mmu-miR-155-5p
- mmu-miR-129-5p
- mmu-miR-758-3p
- mmu-miR-703
- mmu-miR-301b-3p
- mmu-miR-17-5p
- mmu-miR-706
- mmu-miR-3102-3p
- mmu-miR-15a-5p
